Organism: Drosophila melanogaster
Source: Alliance of Genome Resources curated wild-type expression

Genes expressed here (223):
- CG31683: (adult stage, microarray) PMID:21641546
- Esp: (adult stage, microarray) PMID:21641546
- bmm: (adult stage, RNA in situ) PMID:16054079
- Cpr67B: (adult stage, microarray) PMID:21641546
- CecA1 (Cecropin A1): (adult stage, in situ reporter) PMID:24010524; (adult stage, transcript expression) PMID:2390977
- Gar1: (adult stage, microarray) PMID:21641546
- Def: (adult stage, RNA in situ) PMID:8168509
- rush (rush hour): (adult stage, microarray) PMID:21641546
- arm: (adult stage, in situ reporter) PMID:18809674
- CG11275: (adult stage, microarray) PMID:21641546
- HisT: (adult stage, microarray) PMID:21641546
- CG31157: (adult stage, microarray) PMID:21641546
- CG7220: (adult stage, microarray) PMID:21641546
- CG13185 (uncharacterized protein): (adult stage, microarray) PMID:21641546
- Cyp313a4: (adult stage, microarray) PMID:21641546
- Gbp3: (adult stage, RT-PCR) PMID:22355724
- RYBP (Ring and YY1 Binding Protein): (adult stage, immunohistochemistry) PMID:23596533
- dsx: (adult stage, in situ reporter) PMID:20454565; (adult stage, in situ reporter) PMID:27855059; 2 more
- NetB: (adult stage, microarray) PMID:21641546
- CG5800: (adult stage, microarray) PMID:21641546
- AkhR: (adult stage, in situ reporter) PMID:18805809
- CG32984: (adult stage, microarray) PMID:21641546
- drpr: (adult stage, microarray) PMID:21641546
- TBC1D5: (adult stage, RNA in situ) PMID:20937114
- bgm: (adult stage, RNA in situ) PMID:20937114
- CG6126: (adult stage, microarray) PMID:21641546
- CG13937: (adult stage, microarray) PMID:21641546
- Dop2R (Dopamine 2-like receptor): (adult stage, immunohistochemistry) PMID:23017333
- CG14712: (adult stage, microarray) PMID:21641546
- CG31344: (adult stage, microarray) PMID:21641546
- CG32694: (adult stage, microarray) PMID:21641546
- CG7149: (adult stage, microarray) PMID:21641546
- CG8034: (adult stage, microarray) PMID:21641546
- Hr39: (adult stage, RNA in situ) PMID:18077584; (adult stage, in situ reporter) PMID:18077584
- Tep4: (adult stage, RNA in situ) PMID:21063077
- Cyt-b5: (adult stage, in situ reporter) PMID:8725239
- Ilp6: (pupal stage, RNA in situ) PMID:20059957
- CG40485: (adult stage, microarray) PMID:21641546
- CecC: (adult stage, microarray) PMID:21641546
- Pss: (adult stage, RNA in situ) PMID:20937114
- CG17562: (adult stage, microarray) PMID:21641546; (adult stage, RT-PCR) PMID:27077948
- Tmem63: (adult stage, in situ reporter) PMID:38388853
- Cyp304a1: (adult stage, microarray) PMID:21641546
- Lgr4: (adult stage, RT-PCR) PMID:25064813
- Zw: (adult stage, microarray) PMID:21641546
- Sgp: (adult stage, microarray) PMID:21641546
- Apoltp: (adult stage, immunohistochemistry) PMID:23132924
- KFase: (adult stage, microarray) PMID:21641546
- Sirup: (adult stage, microarray) PMID:21641546
- MsrA (Methionine sulfoxide reductase A): (adult stage, RNA in situ) PMID:1295740
- Jhbp7: (adult stage, microarray) PMID:21641546
- spz5 (spatzle 5): (adult stage, microarray) PMID:21641546
- CG40486: (adult stage, microarray) PMID:21641546
- Atet: (adult stage, microarray) PMID:21641546
- Lk6: (adult stage, in situ reporter) PMID:25101872
- CG11147: (adult stage, microarray) PMID:21641546
- Rrp5: (adult stage, microarray) PMID:21641546
- whd: (adult stage, RT-PCR) PMID:20061394
- CG30033: (adult stage, microarray) PMID:21641546
- cry: (adult stage, in situ reporter) PMID:28781048; (adult stage, microarray) PMID:21641546
- CG11409: (adult stage, microarray) PMID:21641546
- RpL39 (Ribosomal protein L39): (adult stage, microarray) PMID:21641546
- Mal-B1: (adult stage, microarray) PMID:21641546; (adult stage, RT-PCR) PMID:27077948
- Act5C: (adult stage, microarray) PMID:21641546
- Herc4: (adult stage, RT-PCR) PMID:26508789
- NPF: (adult stage, RT-PCR) PMID:27077948
- CG14696: (adult stage, microarray) PMID:21641546
- p24-2: (adult stage, immunohistochemistry) PMID:22554671
- CG7079: (adult stage, microarray) PMID:21641546
- Gbp2: (adult stage, RT-PCR) PMID:22355724
- Gbp1: (adult stage, RT-PCR) PMID:22355724
- CG6321: (adult stage, microarray) PMID:21641546
- Ptp99A: (adult stage, microarray) PMID:21641546
- CG6432: (adult stage, microarray) PMID:21641546
- Ugt36D1: (adult stage, microarray) PMID:21641546
- Octbeta2R: (adult stage, RT-PCR) PMID:25743690
- CG14069: (adult stage, RT-PCR) PMID:22355724
- Lnk: (adult stage, RT-PCR) PMID:20417156
- CG13694: (adult stage, microarray) PMID:21641546
- CG7695: (adult stage, microarray) PMID:21641546
- Ctl1: (adult stage, microarray) PMID:21641546
- CG5846 (uncharacterized protein): (adult stage, microarray) PMID:21641546
- Acsl: (adult stage, in situ reporter)
- sug: (adult stage, microarray) PMID:21641546; (adult stage, RNA in situ) PMID:20980240
- CG15210: (adult stage, microarray) PMID:21641546
- osy: (adult stage, microarray) PMID:21641546
- CG42269: (adult stage, microarray) PMID:21641546
- Lgr3: (adult stage, RT-PCR) PMID:25064813
- scny: (adult stage, microarray) PMID:21641546
- sas: (adult stage, microarray) PMID:21641546
- l(2)01482: (adult stage, in situ reporter)
- CG5639: (adult stage, microarray) PMID:21641546
- InR: (adult stage, immunohistochemistry) PMID:16187303
- vvl: (adult stage, immunohistochemistry) PMID:20457811
- Gapvd1: (adult stage, microarray) PMID:21641546
- Ccm3: (adult stage, microarray) PMID:21641546
- CG13833: (adult stage, microarray) PMID:21641546
- svp (seven up): (adult stage, in situ reporter)
- alpha-Man-IIb (alpha-Mannosidase class II b): (adult stage, microarray) PMID:21641546
- AstA-R2: (adult stage, microarray) PMID:21641546
- Listericin: (adult stage, microarray) PMID:21641546
- PGRP-LA: (adult stage, RT-PCR) PMID:23922788
- Clk: (adult stage, western) PMID:18840359; (adult stage, microarray) PMID:21641546
- Yp1: (adult stage, in situ reporter); (adult stage, in situ reporter) PMID:2423251; 1 more
- hlk: (adult stage, in situ reporter)
- alpha-Est10: (adult stage, microarray) PMID:21641546
- Had2: (adult stage, microarray) PMID:21641546
- CHKov2: (adult stage, microarray) PMID:21641546
- egh: (adult stage, RNA in situ) PMID:20980240
- CG31974: (adult stage, microarray) PMID:21641546
- frc: (adult stage, microarray) PMID:21641546
- CG43394: (adult stage, microarray) PMID:21641546
- bai: (adult stage, immunohistochemistry) PMID:22554671
- Gfat1: (adult stage, microarray) PMID:21641546
- Gasp: (adult stage, microarray) PMID:21641546
- eca: (adult stage, immunohistochemistry) PMID:22554671
- ppl: (adult stage, in situ reporter) PMID:16618604
- CG9377: (adult stage, RNA in situ) PMID:20980240
- CG7330: (adult stage, microarray) PMID:21641546
- eloF (elongase F): (adult stage, microarray) PMID:21641546
- CG32512: (adult stage, microarray) PMID:21641546
- sxe2: (adult stage, microarray) PMID:21641546; (adult stage, RT-PCR) PMID:27077948
- Rnp4F: (adult stage, immunohistochemistry) PMID:17582706
- b6: (adult stage, microarray) PMID:21641546
- l(2)08492: (adult stage, in situ reporter)
- Cyp6a21: (adult stage, microarray) PMID:21641546; (adult stage, RT-PCR) PMID:27077948
- FASN1: (adult stage, RNA in situ) PMID:24526311
- l(3)03773: (adult stage, in situ reporter)
- per: (adult stage, microarray) PMID:21641546; (adult stage, immunohistochemistry) PMID:22217096
- kar: (adult stage, microarray) PMID:21641546
- EcR: (adult stage, immunohistochemistry) PMID:21507325
- lncRNA:CR30121: (adult stage, microarray) PMID:21641546
- CG10560: (adult stage, microarray) PMID:21641546
- tim: (adult stage, microarray) PMID:21641546; (adult stage, RT-PCR) PMID:18840359
- Cpr100A: (adult stage, microarray) PMID:21641546
- CG6574: (adult stage, microarray) PMID:21641546
- Col4a1: (adult stage, in situ reporter) PMID:26121667; (adult stage, in situ reporter) PMID:25417159
- Adck1: (adult stage, microarray) PMID:21641546
- RhoGAP93B: (adult stage, microarray) PMID:21641546
- CG32801: (adult stage, microarray) PMID:21641546
- Prx6c: (adult stage, RNA in situ) PMID:20937114
- Egfr (Epidermal growth factor receptor): (pupal stage, RNA in situ) PMID:1674921; (adult stage, RNA in situ) PMID:1674921
- Vdup1: (adult stage, microarray) PMID:21641546
- Dop1R1: (adult stage, immunohistochemistry) PMID:23017333
- Dll: (adult stage, in situ reporter)
- Naglu: (adult stage, microarray) PMID:21641546
- da: (adult stage, in situ reporter) PMID:18809674
- CG14218: (adult stage, microarray) PMID:21641546
- CG33110: (adult stage, microarray) PMID:21641546
- smash: (adult stage, microarray) PMID:21641546
- e: (adult stage, microarray) PMID:21641546
- pippin: (adult stage, microarray) PMID:21641546
- to (takeout): (adult stage, in situ reporter) PMID:18840359
- Hmgcr: (day 2 of adulthood, immunohistochemistry) PMID:17264888
- Adh: (adult stage, protein expression) PMID:1756967; (adult stage, transcript expression) PMID:1756967
- CG2065: (adult stage, microarray) PMID:21641546
- CG12517: (adult stage, RT-PCR) PMID:22355724
- Drsl5 (Drosomycin-like 5): (adult stage, microarray) PMID:21641546
- p24-1: (adult stage, immunohistochemistry) PMID:22554671
- Fas1: (adult stage, microarray) PMID:21641546
- Cyp4d21: (adult stage, RT-PCR) PMID:27077948; (adult stage, microarray) PMID:21641546
- CG40198: (adult stage, microarray) PMID:21641546
- CG8389: (adult stage, microarray) PMID:21641546
- Jhbp1: (adult stage, microarray) PMID:21641546
- CG9458: (adult stage, microarray) PMID:21641546
- PGRP-LB: (adult stage, in situ reporter) PMID:29398649
- yin: (adult stage, western) PMID:9730971
- CG1441: (adult stage, microarray) PMID:21641546
- vri: (adult stage, microarray) PMID:21641546
- CecA2: (adult stage, transcript expression) PMID:2390977
- Tsen15: (adult stage, microarray) PMID:21641546
- Fer1HCH (Ferritin 1 heavy chain homologue): (adult stage, in situ reporter)
- CG31189: (adult stage, microarray) PMID:21641546
- slv: (adult stage, microarray) PMID:21641546
- alpha-Est7: (adult stage, western) PMID:22198472
- fit: (adult stage, RT-PCR) PMID:28102207
- nub: (adult stage, immunohistochemistry) PMID:24010524
- apolpp: (adult stage, immunohistochemistry) PMID:23132924; (adult stage, in situ reporter) PMID:26456819
- Jhe: (adult stage, microarray) PMID:21641546
- Elovl7: (adult stage, microarray) PMID:21641546
- Pli: (adult stage, microarray) PMID:21641546
- CG31205: (adult stage, microarray) PMID:21641546
- nsl1: (adult stage, in situ reporter)
- Lpin: (adult stage, immunohistochemistry) PMID:21300783
- lncRNA:roX1: (adult stage, RNA in situ) PMID:9038336
- CYLD: (adult stage, immunohistochemistry) PMID:17553907
- CAH1: (adult stage, microarray) PMID:21641546
- CG3631: (adult stage, microarray) PMID:21641546
- Vago: (adult stage, microarray) PMID:21641546
- loj: (adult stage, immunohistochemistry) PMID:22554671
- Toll-6: (adult stage, in situ reporter) PMID:18809674
- otk2: (adult stage, microarray) PMID:21641546
- CG17560: (adult stage, microarray) PMID:21641546
- otk: (adult stage, microarray) PMID:21641546
- Lsp2: (adult stage, in situ reporter) PMID:17257054; (adult stage, in situ reporter) PMID:25918398
- Lsd-1: (adult stage, protein expression) PMID:21035762; (adult stage, transcript expression) PMID:21035762
- crc: (adult stage, in situ reporter) PMID:19690063
- pdgy: (adult stage, microarray) PMID:21641546
- CG42329: (adult stage, microarray) PMID:21641546
- CG10621: (adult stage, RNA in situ) PMID:20980240
- foxo: (adult stage, immunohistochemistry) PMID:17895391
- ppk8: (adult stage, microarray) PMID:21641546
- CG33998: (adult stage, microarray) PMID:21641546
- daw: (adult stage, RT-PCR) PMID:24244197
- how: (adult stage, in situ reporter) PMID:9171057
- cwo: (adult stage, RNA in situ) PMID:20980240
- Appl: (adult stage, in situ reporter) PMID:18809674
- Desat1: (adult stage, in situ reporter) PMID:15705556
- Orp8: (adult stage, microarray) PMID:21641546
- Sol1: (adult stage, microarray) PMID:21641546
- CG9459: (adult stage, microarray) PMID:21641546
- AhcyL2: (adult stage, microarray) PMID:21641546
- CG18609: (adult stage, microarray) PMID:21641546
- CG4199: (adult stage, microarray) PMID:21641546
- snz: (adult stage, in situ reporter) PMID:18478054
- Cyp6a20: (adult stage, microarray) PMID:21641546
- piwi: (adult stage, immunohistochemistry) PMID:28000665
- CG9308 (uncharacterized protein): (adult stage, immunohistochemistry) PMID:22554671
- Acer: (adult stage, immunohistochemistry) PMID:21270318; (adult stage, RNA in situ) PMID:21270318
- Pde8: (adult stage, microarray) PMID:21641546
- CG31810: (adult stage, microarray) PMID:21641546
- kri (krishah): (adult stage, microarray) PMID:21641546
- CG15629: (adult stage, microarray) PMID:21641546

Structure: adult fat body
Fat body of the adult. It is composed of diploid cells derived from cell clusters in the larval body wall and from adepithelial cells of the imaginal discs (Hoshizaki et al., 1995; Musselman and Kuhnlein, 2018). It is composed of various unconnected adipose tissue depots throughout the body (Musselman and Kuhnlein, 2018). Most of the adult fat body is found in the abdomen, where it forms segmental plates lining the body wall, with smaller amounts in the head, thorax and associated with the female reproductive system (Lei et al., 2023; Ott et al., 2024).
Identifier: FBbt:00003209
Parent terms: is a fat body; part of adult adipose system
Child terms with annotated genes: adult pericerebral fat mass (2); adult postcephalic fat mass (6)
